# positive regulation of CD4-positive, alpha-beta T cell differentiation

Organism: Bos taurus
Source: Gene Ontology annotations
Aspect: biological process
Evidence codes: IEA electronic annotation

Any process that activates or increases the frequency, rate or extent of CD4-positive, alpha-beta T cell differentiation.

Genes annotated directly (2):
- SOCS1 (suppressor of cytokine signaling 1): involved in, IEA
- NCKAP1L (NCK associated protein 1 like): involved in, IEA

Further genes annotated to more specific terms (8):
ANXA1, BOLA-DRA, BRD2, EP300, IL23A, NFKBIZ, NLRP3, SOCS5

Identifier: GO:0043372
Synonyms: positive regulation of CD4-positive T lymphocyte differentiation; positive regulation of CD4-positive T-cell differentiation; positive regulation of CD4-positive T-lymphocyte differentiation; positive regulation of CD4-positive, alpha beta T cell differentiation; positive regulation of CD4-positive, alpha beta T lymphocyte differentiation; positive regulation of CD4-positive, alpha beta T-cell differentiation
Parent terms: is a regulation of CD4-positive, alpha-beta T cell differentiation; is a positive regulation of alpha-beta T cell differentiation; is a positive regulation of CD4-positive, alpha-beta T cell activation
Regulates: positively regulates CD4-positive, alpha-beta T cell differentiation
Child terms with annotated genes: positive regulation of CD4-positive, CD25-positive, alpha-beta regulatory T cell differentiation (1); positive regulation of T-helper cell differentiation (7)
